GO term: synaptic receptor adaptor activity
Species: Bos taurus
Database: Gene Ontology annotations
Description: The binding activity of a molecule that provides a physical support bridging a synaptic signaling receptor and a downstream signaling molecule.
Identifier: GO:0030160
Parent terms: is a signaling receptor complex adaptor activity
Aspect: molecular function
Evidence codes: IBA biological aspect of ancestor; IEA electronic annotation

Genes annotated directly (1):
- SHANK1 (SH3 and multiple ankyrin repeat domains 1): enables, IBA; IEA
